GAD Gene-Disease Associations
Organism: Homo sapiens
Source: Harmonizome
Gene-disease associations curated from genetic association studies

## lipoprotein a-i
disease cluster belonging to disease group metabolic (Genetic Association Database)
Genes: LPA, LPAL2, PLG

## dementia, multi-infarct
Genes: IL6

## albuminuria; diabetes mellitus type ii; diabetes mellitus, type 2; diabetic nephropathies; diabetic nephropathy
disease cluster belonging to disease group unknown (Genetic Association Database)
Genes: PPARG

## diabetes mellitus, type 2; diabetes, gestational; insulin resistance
disease cluster belonging to disease group metabolic (Genetic Association Database)
Genes: ACP1, IGF2BP2

## migraine, hemiplegic
disease cluster belonging to disease group neurological (Genetic Association Database)
Genes: CACNA1A

## glucose intolerance; polycystic ovarian syndrome; polycystic ovary syndrome
disease cluster belonging to disease group metabolic (Genetic Association Database)
Genes: MTNR1B

## dementia; down syndrome
disease cluster belonging to disease group psych (Genetic Association Database)
Genes: APOE, TNF

## htlv-i infections
Genes: CD209, IL10, IL6

## pregnancy complications, hematologic; venous thrombosis
disease cluster belonging to disease group reproduction (Genetic Association Database)
Genes: PROCR

## carbonyl reductase 1
disease cluster belonging to disease group pharmacogenomic (Genetic Association Database)
Genes: CBR1

## magnesium deficiency; wasting syndrome
disease cluster belonging to disease group unknown (Genetic Association Database)
Genes: HNF1B

## abruptio placentae; fetal death; fetal growth retardation; intrauterine growth retardation; placenta abruptio; pre-eclampsia; pregnancy complications, hematologic; thrombophilia
disease cluster belonging to disease group reproduction (Genetic Association Database)
Genes: F2, F5

## brain ischemia; cerebral infarction
disease cluster belonging to disease group cardiovascular (Genetic Association Database)
Genes: PDE4D

## diabetic nephropathy and retinopathy.
disease cluster belonging to disease group renal (Genetic Association Database)
Genes: ACE

## cardiovascular diseases; migraine disorders; migraine with aura
disease cluster belonging to disease group cardiovascular (Genetic Association Database)
Genes: ACE

## complete hearing loss; deafness; hearing loss, bilateral
disease cluster belonging to disease group unknown (Genetic Association Database)
Genes: GJB2

## recurrence; tonsillitis
disease cluster belonging to disease group infection (Genetic Association Database)
Genes: MBL2

## disorder of muscle, unspec; fam hyperbetalipoproteinaemia; hyperlipoproteinemia type ii; muscular diseases
disease cluster belonging to disease group unknown (Genetic Association Database)
Genes: SLCO1B1

## dementia; hyperhomocysteinemia; vascular diseases
disease cluster belonging to disease group psych (Genetic Association Database)
Genes: APOE

## colitis, ulcerative; crohn disease; genetic diseases, x-linked; sex chromosome aberrations
disease cluster belonging to disease group immune (Genetic Association Database)
Genes: NOD2

## cholelithiasis; sickle cell anemia
disease cluster belonging to disease group metabolic (Genetic Association Database)
Genes: UGT1A1

## body mass; insulin; obesity; glucose
disease cluster belonging to disease group metabolic (Genetic Association Database)
Genes: ADRB2, ADRB3, PPARG, UCP2, UCP3

## carcinoma, renal cell; kidney neoplasms; leiomyoma; leiomyomatosis; uterine neoplasms
disease cluster belonging to disease group cancer (Genetic Association Database)
Genes: FH

## ataxia telangiectasia; louis-bar syndrome; lymphoma, non-hodgkin; lymphoma, non-hodgkin's
disease cluster belonging to disease group unknown (Genetic Association Database)
Genes: ATM

## aggressive periodontitis; bone resorption; periodontitis, juvenile
disease cluster belonging to disease group infection (Genetic Association Database)
Genes: TNF

## coronary disease; coronary heart disease; diabetic angiopathies
disease cluster belonging to disease group cardiovascular (Genetic Association Database)
Genes: SOD2

## aids-related opportunistic infections; hiv infections; tuberculosis
disease cluster belonging to disease group infection (Genetic Association Database)
Genes: HLA-A, HLA-B, UGT2B7

## kidney transplant; folate; homocysteine
disease cluster belonging to disease group pharmacogenomic (Genetic Association Database)
Genes: FOLH1

## head and neck neoplasms; lung neoplasms; neoplasm of lung
disease cluster belonging to disease group cancer (Genetic Association Database)
Genes: LIG1

## chlamydia infections; infertility, female
disease cluster belonging to disease group infection (Genetic Association Database)
Genes: IFNG, IL10, IL6, TGFB1, TNF

